Organism: Saccharomyces cerevisiae S288C
Source: Gene Ontology annotations
Aspect: biological process
Evidence codes: IGI genetic interaction

Genes annotated directly (1):
- CAK1 (cyclin-dependent protein kinase-activating kinase CAK1): involved in, IGI with SET2 PMID:19269370; IGI with EAF3 PMID:19269370

Further genes annotated to more specific terms (2):
BUR6, NCB2

GO term: negative regulation of transcription initiation by RNA polymerase II
Any process that decreases the rate, frequency or extent of a process involved in starting transcription from an RNA polymerase II promoter.
Identifier: GO:0060633
Synonyms: negative regulation of transcription initiation from RNA polymerase II promoter
Parent terms: is a negative regulation of transcription by RNA polymerase II; is a regulation of transcription initiation by RNA polymerase II; is a negative regulation of DNA-templated transcription initiation
Regulates: negatively regulates transcription initiation at RNA polymerase II promoter
Child terms with annotated genes: negative regulation of RNA polymerase II transcription preinitiation complex assembly (2)
